Organism: Caenorhabditis elegans
Source: Alliance of Genome Resources disease annotations
Evidence codes: IEA electronic annotation

Associated genes (3):
- ben-1 (Tubulin beta chain): implicated via orthology, IEA based on TUBB3 (Hsa)
- tbb-2 (Tubulin beta-2 chain): implicated via orthology, IEA based on TUBB3 (Hsa)
- tbb-1 (Tubulin beta chain): implicated via orthology, IEA based on TUBB3 (Hsa)

Disease: congenital fibrosis of the extraocular muscles 3A
A congenital fibrosis of the extraocular muscles that is characterized by a variable phenotype where individuals may not have bilateral involvement, may be able to raise the eyes above midline, or may not have blepharoptosis and that has material basis in heterozygous mutation in the TUBB3 gene on chromosome 16q24.
Identifier: DOID:0081017
Synonyms: CFEOM3A; congenital fibrosis of extraocular muscles 3A, with or without extraocular involvement; FEOM3 LOCUS
Parent terms: is a autosomal dominant disease; is a congenital fibrosis of the extraocular muscles; is a Hereditary Eye Diseases
